Gene set: 15342387-Table1
Species: Homo sapiens
Database: Harmonizome dataset GeneSigDB Published Gene Signatures
Study: PMID:15342387
Link: http://genesigdb.org/genesigdb/signaturedetail.jsp?signatureId=15342387-Table1
Set type: PubMedID
Association: gene-PubMedID associations by PubMedID of publication reporting gene signature
Measurement: association by data aggregation

Genes (46):
- ACAA2 (acetyl-CoA acyltransferase 2)
- ACADM (acyl-CoA dehydrogenase medium chain)
- ACSL6 (acyl-CoA synthetase long chain family member 6)
- ADH6 (alcohol dehydrogenase 6 (class V))
- AHR (aryl hydrocarbon receptor)
- ALDH1L1 (aldehyde dehydrogenase 1 family member L1)
- ANAPC7 (anaphase promoting complex subunit 7)
- ATP6V0E1 (ATPase H+ transporting V0 subunit e1)
- BCAM (basal cell adhesion molecule (Lutheran blood group))
- BHMT (betaine--homocysteine S-methyltransferase)
- BRD4 (bromodomain containing 4)
- C8A (complement C8 alpha chain)
- CD8A (CD8 subunit alpha)
- CYB5A (cytochrome b5 type A)
- DET1 (DET1 partner of COP1 E3 ubiquitin ligase)
- DNASE1L3 (deoxyribonuclease 1L3)
- EMP2 (epithelial membrane protein 2)
- ETNK2 (ethanolamine kinase 2)
- FADS1 (fatty acid desaturase 1)
- GRHPR (glyoxylate and hydroxypyruvate reductase)
- HDAC2 (histone deacetylase 2)
- HNRNPM (heterogeneous nuclear ribonucleoprotein M)
- HSD17B4 (hydroxysteroid 17-beta dehydrogenase 4)
- IRF9 (interferon regulatory factor 9)
- LEAP2 (liver enriched antimicrobial peptide 2)
- LONP2 (lon peptidase 2, peroxisomal)
- MACROH2A1 (macroH2A.1 histone)
- MCRS1 (microspherule protein 1)
- NUCLEOLIN (nucleolin multifunctional protein)
- PRCC (proline rich mitotic checkpoint control factor)
- PRKCI (protein kinase C iota)
- RFC4 (replication factor C subunit 4)
- RGN (regucalcin)
- RPS23 (ribosomal protein S23)
- SEC62 (SEC62 preprotein translocation factor)
- SELENBP1 (selenium binding protein 1)
- SERPINA3 (serpin family A member 3)
- SLC16A5 (solute carrier family 16 member 5)
- SLC25A39 (solute carrier family 25 member 39)
- SLC38A2 (solute carrier family 38 member 2)
- SLC44A1 (solute carrier family 44 member 1)
- SORD (sorbitol dehydrogenase)
- SSB (small RNA binding exonuclease protection factor La)
- USO1 (USO1 vesicle transport factor)
- WWC3 (WWC family member 3)
- ZYG11B (zyg-11 family member B, cell cycle regulator)
